Gene set: TG(24:0/16:1(9Z)/20:3n6)
Species: Homo sapiens
Database: Harmonizome dataset HMDB Metabolites of Enzymes
Link: http://www.hmdb.ca/metabolites/HMDB47209
Set type: metabolite
Association: protein-metabolite associations by manual literature curation
Measurement: association by literature curation

Genes (34):
- MGLL (monoglyceride lipase)
- P4HB (prolyl 4-hydroxylase subunit beta)
- LIPG (lipase G, endothelial type)
- CETP (cholesteryl ester transfer protein)
- APOE (apolipoprotein E)
- CD36 (CD36 molecule (CD36 blood group))
- SLC27A1 (solute carrier family 27 member 1)
- LIPC (lipase C, hepatic type)
- CES1 (carboxylesterase 1)
- PNLIPRP2 (pancreatic lipase related protein 2 (gene/pseudogene))
- APOB (apolipoprotein B)
- PNPLA4 (patatin like domain 4, phospholipase and triacylglycerol lipase)
- LPL (lipoprotein lipase)
- CPT2 (carnitine palmitoyltransferase 2)
- DGAT1 (diacylglycerol O-acyltransferase 1)
- LIPA (lipase A, lysosomal acid type)
- MOGAT2 (monoacylglycerol O-acyltransferase 2)
- CPT1B (carnitine palmitoyltransferase 1B)
- APOA1 (apolipoprotein A1)
- MOGAT1 (monoacylglycerol O-acyltransferase 1)
- CPT1A (carnitine palmitoyltransferase 1A)
- PNLIP (pancreatic lipase)
- DGAT2 (diacylglycerol O-acyltransferase 2)
- MOGAT3 (monoacylglycerol O-acyltransferase 3)
- APOA5 (apolipoprotein A5)
- PLB1 (phospholipase B1)
- PNPLA3 (patatin like domain 3, 1-acylglycerol-3-phosphate O-acyltransferase)
- PNLIPRP1 (pancreatic lipase related protein 1)
- MTTP (microsomal triglyceride transfer protein)
- APOC3 (apolipoprotein C3)
- LIPF (lipase F, gastric type)
- CEL (carboxyl ester lipase)
- APOA4 (apolipoprotein A4)
- LIPE (lipase E, hormone sensitive type)
